Organism: Caenorhabditis elegans
Source: WormEnrichr library Coexpression Predicted GO Molecular Function 2018
Set type: genes predicted for the term from their co-expression with genes already linked to it

Genes (129):
- aat-5 (Amino Acid Transporter)
- abts-3 (Bicarbonate transporter-like transmembrane domain-containing protein)
- ace-2 (Carboxylic ester hydrolase)
- aex-3 (MAP kinase-activating death domain protein)
- asd-2 (K Homology domain-containing protein;RNA-binding protein asd-2)
- atgp-1 (Aamy domain-containing protein;alpha-glucosidase)
- B0198.3 (Protein kinase domain-containing protein)
- bar-1 (Beta-catenin/armadillo-related protein 1)
- camt-1 (Calmodulin-binding transcription activator homolog 1)
- cca-1 (Voltage-dependent T-type calcium channel subunit alpha)
- ccb-1 (Guanylate kinase/L-type calcium channel beta subunit domain-containing protein)
- ccch-1 (C3H1-type domain-containing protein)
- cdk-14 (Protein kinase domain-containing protein)
- cest-19 (Carboxylesterase type B domain-containing protein)
- cfi-1 (AT-rich interactive domain-containing protein cfi-1)
- che-3 (Cytoplasmic dynein 2 heavy chain 1)
- ckr-2 (G-protein coupled receptors family 1 profile domain-containing protein)
- clip-1 (CAP-Gly domain-containing linker protein 1 homolog)
- cpna-5 (Copine family protein 5)
- dep-1 (Receptor-type tyrosine-protein phosphatase dep-1)
- dgk-1 (Diacylglycerol kinase)
- dlk-1 (Mitogen-activated protein kinase kinase kinase dlk-1)
- dnbp-1 (SH3 domain-containing GRB2-like protein;SH3 domain-containing protein)
- dop-5 (G-protein coupled receptors family 1 profile domain-containing protein)
- dyn-1 (Dynamin)
- egl-15 (Myoblast growth factor receptor egl-15;receptor protein-tyrosine kinase)
- egl-19 (Voltage-dependent L-type calcium channel subunit alpha)
- egl-2 (Potassium voltage-gated channel protein eag)
- egl-30 (Guanine nucleotide-binding protein subunit alpha)
- egl-44 (TEA domain-containing protein;Transcription enhancer factor-like protein egl-44)
- eps-8 (SAM domain-containing protein;SH3 domain-containing protein)
- exc-7 (RRM domain-containing protein)
- F10E7.9 (Amino acid permease/ SLC12A domain-containing protein)
- F21D12.3 (Amino acid transporter transmembrane domain-containing protein)
- F43B10.1 (EF-hand domain-containing protein)
- F54D1.6 (uncharacterized protein)
- fbxl-1 (F-box/LRR-repeat protein fbxl-1)
- gar-3 (Muscarinic acetylcholine receptor gar-3)
- gbb-1 (G-protein coupled receptors family 3 profile domain-containing protein;Gamma-aminobutyric acid type B receptor subunit 1)
- gid-2 (RING-Gid-type domain-containing protein)
- gpa-7 (Guanine nucleotide-binding protein alpha-7 subunit)
- gpcp-1 (Putative glycerophosphocholine phosphodiesterase GPCPD1 homolog 1)
- H10E21.5 (RING-type domain-containing protein)
- hda-4 (Histone deacetylase 4)
- hif-1 (Hypoxia-inducible factor 1;PAS domain-containing protein)
- inx-1 (Innexin)
- inx-10 (Innexin;Innexin-10)
- inx-5 (Innexin-5)
- inx-6 (Innexin-6)
- jmjd-3.1 (JmjC domain-containing protein;Lysine-specific demethylase jmjd-3.1)
- jnk-1 (Stress-activated protein kinase jnk-1)
- kcc-2 (K+/Cl-Cotransporter)
- kin-2 (cAMP-dependent protein kinase regulatory subunit)
- kin-20 (Casein kinase I isoform delta)
- kin-29 (Serine/threonine-protein kinase kin-29)
- kin-36 (Protein kinase domain-containing protein)
- klc-2 (Kinesin light chain)
- klp-4 (Kinesin motor domain-containing protein)
- ldb-1 (LIM domain-binding protein 1;LIM interaction domain-containing protein)
- let-756 (Protein let-756)
- lgc-39 (Ligand-Gated ion Channel)
- lgc-50 (Ligand-gated ion channel 50)
- lin-14 (Protein lin-14)
- lin-18 (Inactive tyrosine-protein kinase RYK)
- madd-2 (E3 ubiquitin-protein ligase TRIM9)
- mapk-15 (Mitogen-activated protein kinase 15)
- marc-5 (RING-CH-type domain-containing protein)
- mca-2 (Calcium-transporting ATPase)
- mlk-1 (Mitogen-activated protein kinase kinase kinase mlk-1)
- mrp-1 (ABC-type glutathione-S-conjugate transporter)
- nep-2 (Neprilysin-2)
- nhr-3 (Nuclear hormone receptor family member nhr-3)
- pac-1 (GTPase-activating protein pac-1;PH domain-containing protein;Rho-GAP domain-containing protein)
- pde-4 (Phosphodiesterase;putative 3',5'-cyclic-AMP phosphodiesterase pde-4)
- pdfr-1 (Calcitonin receptor-like protein 1)
- pef-1 (Serine/threonine-protein phosphatase with EF-hands pef-1)
- pitp-1 (DDHD domain-containing protein)
- plc-1 (1-phosphatidylinositol 4,5-bisphosphate phosphodiesterase epsilon-1;Phosphoinositide phospholipase C)
- ptl-1 (Microtubule-associated protein)
- ptp-3 (Tyrosine-protein phosphatase Lar-like;protein-tyrosine-phosphatase)
- rei-2 (Guanine nucleotide exchange factor rei-2)
- rfip-1 (FIP-RBD domain-containing protein)
- rrc-1 (GTPase-activating protein rrc-1)
- sad-1 (Serine/threonine kinase SAD-1)
- saeg-1 (Suppressor of activated egl-4 protein 1)
- seb-3 (G_PROTEIN_RECEP_F2_4 domain-containing protein)
- sem-4 (Spalt-like protein sem-4)
- set-30 (MYND-type domain-containing protein)
- shl-1 (BTB domain-containing protein)
- slo-1 (BK channel;Calcium-activated potassium channel slo-1)
- sma-9 (Transcription factor sma-9)
- soc-2 (Leucine-rich repeat protein soc-2)
- sup-12 (RRM domain-containing protein)
- syd-1 (Rho GTPase-activating protein syd-1)
- tag-180 (VWFA domain-containing protein)
- tag-343 (RNA polymerase II-associated factor 1 homolog)
- tax-6 (Serine/threonine-protein phosphatase 2B catalytic subunit)
- tmc-1 (Transmembrane channel-like protein 1)
- tmc-2 (TMC domain-containing protein;Transmembrane channel-like protein 2)
- tom-1 (Lethal giant larvae homologue 2 domain-containing protein;V-SNARE coiled-coil homology domain-containing protein)
- tpa-1 (Protein kinase C-like 1)
- tps-1 (Alpha,alpha-trehalose-phosphate synthase)
- trk-1 (Protein kinase domain-containing protein)
- tub-2 (Tubby C-terminal domain-containing protein)
- twk-8 (Potassium channel domain-containing protein)
- unc-10 (Rab-3-interacting molecule unc-10)
- unc-103 (Cyclic nucleotide-binding domain-containing protein;Potassium voltage-gated channel unc-103)
- unc-104 (Kinesin-like protein unc-104)
- unc-115 (Actin-binding lim zn-finger protein limatin involved in axon guidance)
- unc-13 (Phorbol ester/diacylglycerol-binding protein unc-13;Protein kinase C)
- unc-14 (RUN domain-containing protein)
- unc-16 (JNK-interacting protein)
- unc-18 (Acetylcholine regulator unc-18)
- unc-2 (Voltage-dependent calcium channel type A subunit alpha-1)
- unc-36 (Voltage-dependent calcium channel unc-36)
- unc-43 (Calcium/calmodulin-dependent protein kinase II association-domain domain-containing protein;Calcium/calmodulin-dependent protein kinase type II)
- unc-49 (Gamma-aminobutyric acid receptor subunit beta;Neur_chan_memb domain-containing protein;Neurotransmitter-gated ion-channel ligand-binding domain-containing protein;Neurotransmitter-gated ion-channel transmembrane domain-containing protein;uncharacterized protein)
- unc-53 (Adapter protein unc-53;Calponin-homology (CH) domain-containing protein)
- unc-68 (Ryanodine receptor)
- unc-7 (Innexin;Innexin unc-7)
- unc-73 (CRAL-TRIO domain-containing protein;DH domain-containing protein;Rho guanine nucleotide exchange factor 26;Triple functional domain protein)
- unc-80 (Protein unc-80)
- unc-82 (Protein kinase domain-containing protein)
- unc-9 (Innexin;Innexin unc-9)
- unc-96 (CRE-UNC-96 protein)
- vhp-1 (Tyrosine-protein phosphatase vhp-1;protein-tyrosine-phosphatase)
- ZC190.4 (SAM domain-containing protein)
- zfh-2 (Zinc Finger and Homeobox;Zinc finger homeobox protein 4;Zinc finger protein)
- zfp-1 (Zinc finger protein zfp-1)

Set: mitogen-activated protein kinase kinase kinase binding (GO:0031435)
